intracellular monoatomic ion homeostasis
Homo sapiens, Gene Ontology annotations

A homeostatic process involved in the maintenance of a steady state level of monoatomic ions within a cell. Monatomic ions (also called simple ions) are ions consisting of exactly one atom.

Identifier: GO:0006873
Synonyms: cellular monoatomic ion homeostasis
Parent terms: is a monoatomic ion homeostasis; is a intracellular chemical homeostasis
Child terms with annotated genes: intracellular monoatomic anion homeostasis (8); intracellular monoatomic cation homeostasis (411)
Aspect: biological process
Further genes annotated only to more specific terms: 415
Evidence codes: IDA direct assay; TAS traceable author statement

Genes annotated directly (4):
- P2RY2 (purinergic receptor P2Y2): involved in, TAS PMID:8159738
- RHAG (Rh associated glycoprotein): involved in, IDA PMID:15856280
- RHCG (Rh family C glycoprotein): involved in, IDA PMID:14761968
- SLC4A1 (solute carrier family 4 member 1 (Diego blood group)): involved in, TAS PMID:8841202
